# regulation of heart growth

Organism: Homo sapiens
Source: Harmonizome dataset GO Biological Process Annotations 2015
Set type: biological process

Any process that modulates the rate or extent of heart growth. Heart growth is the increase in size or mass of the heart. (Gene Ontology, GO_0060420)

Genes (39):
RBPJ CDK1 BMP10 MEF2C FGFR2 ADRB1 GSK3A TBX20 FGF2 COL14A1 TGFBR2 FGF20 FGFR1 NOTCH1 CAV3 HEY2 SAV1 PI16 ERBB4 RBP4 MYH6 TBX5 WNT2 TP73 NOG
GATA4 GATA6 AKAP6 CCNB1 GJA1 BASP1 TBX2 WT1 ACACB HDAC2 DUSP6 PROX1 NKX2-5 FGF9

Link: http://amigo.geneontology.org/amigo/term/GO:0060420
